Disease: hereditary spastic paraplegia 35
Species: Drosophila melanogaster
Database: Alliance of Genome Resources disease annotations
Description: A hereditary spastic paraplegia that has material basis in mutation in the FA2H gene on chromosome 16q23.1.
Identifier: DOID:0110786
Synonyms: autosomal recessive spastic paraplegia 35; autosomal recessive spastic paraplegia 35, with or without neurodegeneration; autosomal recessive spastic paraplegia type 35; dysmyelinating leukodystrophy and spastic paraparesis; dysmyelinating leukodystrophy and spastic paraparesis with or without dystonia; FA2H-RELATED CONDITION
Parent terms: is a autosomal recessive disease; is a hereditary spastic paraplegia
Evidence codes: IEA electronic annotation

Associated genes (1):
- Fa2h (Fatty acid 2-hydroxylase): implicated, CEC (PBac{WH}Fa2h<f01498>|PBac{RB}Fa2h<e00486>) PMID:36589738; CEC (PBac{WH}Fa2h<f01498>) PMID:36589738; CEC (PBac{RB}Fa2h<e00486>) PMID:36589738 | implicated via orthology, IEA based on FA2H (Hsa), Fa2h (Mmu)
